Carbamazepine
Homo sapiens, Harmonizome dataset CTD Gene-Chemical Interactions

A dibenzoazepine that is 5H-dibenzo[b,f]azepine carrying a carbamoyl substituent at the azepine nitrogen, used as an anticonvulsant. (Chemical Entities of Biological Interest Ontology, CHEBI_3387)

Link: http://ctdbase.org/detail.go?type=chem&acc=D002220
Set type: chemical
Association: gene-chemical associations by manual literature curation
Measurement: association by literature curation

Genes (72):
- ABCB1 (ATP binding cassette subfamily B member 1)
- ABCC1 (ATP binding cassette subfamily C member 1 (ABCC1 blood group))
- ABCC2 (ATP binding cassette subfamily C member 2)
- ADRB1 (adrenoceptor beta 1)
- AR (androgen receptor)
- BCL2 (BCL2 apoptosis regulator)
- BDNF (brain derived neurotrophic factor)
- CCND1 (cyclin D1)
- CHRNA2 (cholinergic receptor nicotinic alpha 2 subunit)
- CHRNA4 (cholinergic receptor nicotinic alpha 4 subunit)
- CHRNB2 (cholinergic receptor nicotinic beta 2 subunit)
- CYP17A1 (cytochrome P450 family 17 subfamily A member 1)
- CYP1A1 (cytochrome P450 family 1 subfamily A member 1)
- CYP1A2 (cytochrome P450 family 1 subfamily A member 2)
- CYP2B6 (cytochrome P450 family 2 subfamily B member 6)
- CYP2C19 (cytochrome P450 family 2 subfamily C member 19)
- CYP2C8 (cytochrome P450 family 2 subfamily C member 8)
- CYP2C9 (cytochrome P450 family 2 subfamily C member 9)
- CYP2D6 (cytochrome P450 family 2 subfamily D member 6 (gene/pseudogene))
- CYP3A4 (cytochrome P450 family 3 subfamily A member 4)
- DDIT3 (DNA damage inducible transcript 3)
- DRD2 (dopamine receptor D2)
- EIF2AK3 (eukaryotic translation initiation factor 2 alpha kinase 3)
- EPHX1 (epoxide hydrolase 1)
- ERBB2 (erb-b2 receptor tyrosine kinase 2)
- ESR1 (estrogen receptor 1)
- FOS (Fos proto-oncogene, AP-1 transcription factor subunit)
- GABRA1 (gamma-aminobutyric acid type A receptor subunit alpha1)
- GABRA2 (gamma-aminobutyric acid type A receptor subunit alpha2)
- GLUL (glutamate-ammonia ligase)
- GRIK2 (glutamate ionotropic receptor kainate type subunit 2)
- GSTM1 (glutathione S-transferase mu 1)
- HDAC3 (histone deacetylase 3)
- HDAC7 (histone deacetylase 7)
- HLA-A (major histocompatibility complex, class I, A)
- HLA-B (major histocompatibility complex, class I, B)
- HLA-E (major histocompatibility complex, class I, E)
- HMBS (hydroxymethylbilane synthase)
- HMGB1 (high mobility group box 1)
- HSD3B2 (hydroxy-delta-5-steroid dehydrogenase, 3 beta- and steroid delta-isomerase 2)
- HSPA1A (heat shock protein family A (Hsp70) member 1A)
- HSPA1L (heat shock protein family A (Hsp70) member 1 like)
- HTR2C (5-hydroxytryptamine receptor 2C)
- IL6 (interleukin 6)
- KCNN2 (potassium calcium-activated channel subfamily N member 2)
- MARCKS (myristoylated alanine rich protein kinase C substrate)
- MLN (motilin)
- MYL9 (myosin light chain 9)
- NFE2L2 (NFE2 like bZIP transcription factor 2)
- NFKB1 (nuclear factor kappa B subunit 1)
- NOS2 (nitric oxide synthase 2)
- NR1I2 (nuclear receptor subfamily 1 group I member 2)
- NR1I3 (nuclear receptor subfamily 1 group I member 3)
- NR3C1 (nuclear receptor subfamily 3 group C member 1)
- PC (pyruvate carboxylase)
- PLA2G4A (phospholipase A2 group IVA)
- POU3F1 (POU class 3 homeobox 1)
- PPP1R12A (protein phosphatase 1 regulatory subunit 12A)
- PPP3CA (protein phosphatase 3 catalytic subunit alpha)
- PTK2 (protein tyrosine kinase 2)
- RELA (RELA proto-oncogene, NF-kB subunit)
- REST (RE1 silencing transcription factor)
- SCN1A (sodium voltage-gated channel alpha subunit 1)
- SCN9A (sodium voltage-gated channel alpha subunit 9)
- SHBG (sex hormone binding globulin)
- SLC19A1 (solute carrier family 19 member 1)
- SLC1A1 (solute carrier family 1 member 1)
- SLC5A5 (solute carrier family 5 member 5)
- TFAP2A (transcription factor AP-2 alpha)
- TFAP2B (transcription factor AP-2 beta)
- TFAP2C (transcription factor AP-2 gamma)
- TNF (tumor necrosis factor)
